GO term: catalytic activity, acting on a tRNA
Species: Saccharomyces cerevisiae S288C
Database: Gene Ontology annotations
Description: Catalytic activity that acts to modify a tRNA.
Identifier: GO:0140101
Parent terms: is a catalytic activity, acting on RNA
Child terms with annotated genes: tRNA 2'-phosphotransferase activity (1); aminoacyl-tRNA deacylase activity (11); peptidyl-tRNA hydrolase activity (6); arginyl-tRNA--protein transferase activity (1); methionyl-tRNA formyltransferase activity (1); tRNA-specific ribonuclease activity (17); CCA tRNA nucleotidyltransferase activity (1); aminoacyl-tRNA ligase activity (37); tRNA methyltransferase activity (19); tRNA guanylyltransferase activity (1); tRNA-specific adenosine deaminase activity (3); tRNA dihydrouridine synthase activity (4); tRNA adenosine(64)-2'-O-ribosylphosphate transferase activity (1); L-seryl-tRNA(Thr) hydrolase activity (1); glutaminyl-tRNA synthase (glutamine-hydrolyzing) activity (3); tRNA cytidine N4-acetyltransferase activity (1); tRNA dimethylallyltransferase activity (1); CC tRNA cytidylyltransferase activity (1); ATP:3'-cytidine-cytidine-tRNA adenylyltransferase activity (1); tRNA threonylcarbamoyladenosine dehydratase activity (2); tRNA N(6)-L-threonylcarbamoyladenine synthase activity (2); tRNA-4-demethylwyosine synthase activity (1); tRNA 4-demethylwyosine alpha-amino-alpha-carboxypropyltransferase activity (1); tRNA-uridine 2-sulfurtransferase activity (1); tRNA pseudouridine synthase activity (8); tRNA uridine(34) acetyltransferase activity (1); tRNA 5-taurinomethyluridine synthase activity (1)
Aspect: molecular function
Evidence codes: IDA direct assay; IEA electronic annotation

Genes annotated directly (1):
- VMS1 (Vms1p): enables, IDA (has input Peptidyl-tRNA; has output tRNA precursor; has output protein) PMID:31189955

Genes annotated directly: enables, IEA (6):
FRS2 AIM10 SES1 HTS1 DIA4 MST1

Further genes annotated to more specific terms (108):
- ABP140 (tRNA(Thr) (cytosine(32)-N(3))-methyltransferase)
- ALA1 (alanine--tRNA ligase)
- ARC1 (Arc1p)
- ATE1 (arginyltransferase)
- CCA1 (tRNA adenylyltransferase)
- CDC60 (leucine--tRNA ligase CDC60)
- CRS1 (cysteine--tRNA ligase)
- DED81 (asparagine--tRNA ligase DED81)
- DEG1 (pseudouridine synthase DEG1)
- DPS1 (aspartate--tRNA ligase DPS1)
- DTD1 (D-tyrosyl-tRNA(Tyr) deacylase)
- DUS1 (tRNA dihydrouridine synthase)
- DUS3 (tRNA dihydrouridine synthase DUS3)
- DUS4 (tRNA dihydrouridine synthase)
- ELP3 (Elongator subunit ELP3)
- FMT1 (methionyl-tRNA formyltransferase)
- FRS1 (phenylalanine--tRNA ligase subunit beta)
- GCD10 (tRNA 1-methyladenosine methyltransferase subunit GCD10)
- GCD14 (tRNA 1-methyladenosine methyltransferase subunit GCD14)
- GLN4 (glutamine--tRNA ligase)
- GRS1 (glycine--tRNA ligase)
- GRS2 (putative glycine--tRNA ligase)
- GTF1 (glutamyl-tRNA(Gln) amidotransferase subunit F)
- GUS1 (glutamate--tRNA ligase GUS1)
- HER2 (glutamyl-tRNA(Gln) amidotransferase subunit HER2)
- ILS1 (isoleucine--tRNA ligase ILS1)
- ISM1 (isoleucine--tRNA ligase ISM1)
- KAE1 (tRNA N6-adenosine threonylcarbamoyltransferase)
- KRE33 (ribosome biosynthesis protein KRE33)
- KRS1 (lysine--tRNA ligase KRS1)
- MES1 (methionine--tRNA ligase MES1)
- MOD5 (tRNA dimethylallyltransferase)
- MSD1 (aspartate--tRNA ligase MSD1)
- MSE1 (glutamate--tRNA ligase MSE1)
- MSF1 (phenylalanine--tRNA ligase)
- MSK1 (lysine--tRNA ligase MSK1)
- MSM1 (methionine--tRNA ligase MSM1)
- MSR1 (arginine--tRNA ligase MSR1)
- MSW1 (tryptophan--tRNA ligase MSW1)
- MSY1 (tyrosine--tRNA ligase MSY1)
- MTO1 (tRNA modification protein MTO1)
- NAM2 (leucine--tRNA ligase NAM2)
- NCL1 (tRNA (cytosine-C5-)-methyltransferase)
- PET112 (glutamyl-tRNA(Gln) amidotransferase subunit PET112)
- POP1 (ribonuclease P/MRP protein subunit POP1)
- POP3 (Pop3p)
- POP4 (RNase P/RNase MRP complex subunit)
- POP5 (RNA-binding protein POP5)
- POP6 (ribonuclease P/MRP protein subunit POP6)
- POP7 (ribonuclease P/MRP protein subunit POP7)
- POP8 (ribonuclease P)
- PPM2 (tRNA methyltransferase PPM2)
- PTH1 (aminoacyl-tRNA hydrolase)
- PTH2 (aminoacyl-tRNA hydrolase)
- PTH4 (Pth4p)
- PUS1 (pseudouridine synthase PUS1)
- PUS2 (pseudouridine synthase PUS2)
- PUS4 (pseudouridine synthase PUS4)
- PUS6 (pseudouridine synthase PUS6)
- PUS7 (pseudouridine synthase PUS7)
- PUS9 (pseudouridine synthase PUS9)
- QRI7 (putative N(6)-L-threonylcarbamoyladenine synthase)
- RIB2 (bifunctional DRAP deaminase/tRNA pseudouridine synthase RIB2)
- RIT1 (tRNA A64-2'-O-ribosylphosphate transferase)
- RPM1 (ncRNA)
- RPM2 (ribonuclease P)
- RPP1 (RNA-binding RNA processing protein RPP1)
- RPR1 (ncRNA)
- RPR2 (ribonuclease P protein subunit RPR2)
- RSO55 (Rso55p)
- SEN15 (Sen15p)
- SEN2 (tRNA splicing endonuclease subunit SEN2)
- SEN34 (tRNA splicing endonuclease subunit SEN34)
- SEN54 (tRNA splicing endonuclease subunit SEN54)
- SLM3 (tRNA-5-taurinomethyluridine 2-sulfurtransferase)
- SLM5 (asparagine--tRNA ligase SLM5)
- SMM1 (tRNA-dihydrouridine(20) synthase (NAD(+)))
- SUP45 (translation termination factor eRF1)
- TAD1 (tRNA-specific adenosine deaminase)
- TAD2 (tRNA(adenine34) deaminase)
- TAD3 (Tad3p)
- TCD1 (tRNA threonylcarbamoyladenosine dehydratase)
- TCD2 (tRNA threonylcarbamoyladenosine dehydratase)
- THG1 (tRNA guanylyltransferase)
- THS1 (threonine--tRNA ligase THS1)
- TPT1 (tRNA 2'-phosphotransferase)
- TRM1 (tRNA (guanine26-N2)-dimethyltransferase)
- TRM10 (tRNA (guanine(9)-N(1))-methyltransferase)
- TRM11 (tRNA (guanine-N2-)-methyltransferase)
- TRM112 (RNA methylation protein TRM112)
- TRM12 (tRNA(Phe) (4-demethylwyosine(37)-C(7)) aminocarboxypropyltransferase)
- TRM13 (tRNA:m4X modification enzyme)
- TRM2 (tRNA (uracil(54)-C(5))-methyltransferase)
- TRM3 (tRNA (guanosine(18)-2'-O)-methyltransferase)
- TRM44 (tRNA (uracil) methyltransferase)
- TRM5 (tRNA (guanine) methyltransferase)
- TRM7 (tRNA methyltransferase TRM7)
- TRM8 (tRNA (guanine46-N7)-methyltransferase)
- TRM9 (tRNA (carboxymethyluridine(34)-5-O)-methyltransferase)
- TRZ1 (tRNase Z)
- TYS1 (tyrosine--tRNA ligase TYS1)
- TYW1 (putative tRNA 4-demethylwyosine synthase)
- TYW3 (tRNA methyltransferase TYW3)
- VAS1 (valine--tRNA ligase)
- WRS1 (tryptophan--tRNA ligase WRS1)
- YDR341C (arginine--tRNA ligase)
- YHR020W (proline--tRNA ligase)
- YNL040W (putative alanine--tRNA ligase)
